ethmoid nucleus
Mus musculus (genes given as human orthologs), Harmonizome dataset Allen Brain Atlas Adult Mouse Brain Tissue Gene Expression Profiles

Set type: tissue
Association: gene-tissue associations by differential expression of gene across tissues
Measurement: gene expression by in situ hybridization

High expression (863):
DHX35, DPY19L2, BCL2L13, NECAP2, PTGER3, NFKB1, PRDM6, TMPRSS3, UCHL1, PRC1, TRIM65, EML1, ACTL9, C16orf96, EPHA2, NADK2, TSPAN14, RGS16, BOD1L1, GCFC2, TTC19, IRAG1, IL15RA, CHRNB2, SPRYD7,
DIXDC1, ACBD7, TEX26, RAMP3, S100A4, SLC44A2, WNT4, C1orf159, GLMN, SLCO1B3, CHML, MECP2, CTNND1, BOK, AKNAD1, ZAP70, BCOR, GPR12, NSMCE2, ZSWIM2, VPS50, GBA2, SPICE1, GABRA4, ADAMTS15,
ADGRF5, PRKG2, ADARB1, RNF112, SLITRK3, FABP1, PALM2AKAP2, SCUBE2, GTSF1, TECTA, MRPL51, MYH13, CLMN, LYPD6, IFITM5, EVA1B, GFRA4, PCDHA5, PDP1, KDM3B, GTF2IRD1, XYLT2, MB21D2, YBEY, AFAP1,
ZCCHC7, PLCB4, TSGA13, CXorf65, PLIN1, SENP1, TP63, USF1, STAG3, ARL5C, ARSJ, RBMS1, ABCD1, HS6ST1, SENP8, NT5DC3, PSTPIP1, SLC26A3, IER3, ASB10, SLC29A1, ZNF665, DNAI1, HAGH, ELMO1,
CCDC136, TAFA4, SYT7, NCAPG, ZDHHC22, IL1RAP, GNGT2, FABP4, ZNF35, AGFG1, TLCD4, LCP2, SCN2B, OLR1, ENDOU, TAF1, NSMCE4A, SHISAL1, TDP1, CDKL1, SYNJ2, GDPD5, ZNF804A, SYT9, OR4C45,
GCKR, MATCAP1, MORN5, F13B, TMEM258, GKN2, KLHL11, FAM110B, PPP2R5D, GPR4, AMOTL1, YWHAQ, MALSU1, SLC7A13, ANGPTL2, SLC11A1, PYGL, NEUROG3, SLC25A37, BMERB1, ZMYND19, WRAP73, OAZ3, NPHS1, LRRTM1,
GADL1, RCSD1, AEBP2, HSF2BP, SLFN12L, CACNA1C, MRPS28, SECISBP2L, STRBP, ABCA9, NR3C1, CACNA1G, MICAL2, RORA, PPIE, NUP37, CERCAM, LENG9, NUDT13, TXNRD1, CYP46A1, GDF11, STOML3, CHRNA4, MGST3,
KNTC1, NSMF, CLDN22, TMEM150A, SHC3, CTRC, TIAM1, NTNG1, GSS, CHRNE, PTPN3, SASH1, ZMAT4, EFNA4, DTX3L, ADAMTS17, ABHD12B, PXMP4, PRSS27, DLC1, ADARB2, MYO1B, TINF2, POU5F2, IFT57,
AGR2, BPIFB3, CGAS, RHOU, PLEKHG1, SHANK3, EML3, SH3D19, AKAP13, PAXX, MEGF9, PRKCD, ATP2A2, RAB4A, SLC12A8, TCF7L2, NFAM1, ORC2, RHOBTB3, DRD3, ALDH3B1, TMEM131, GRID2IP, GRM1, ADGRA1,
EHBP1, KCNC2, SYTL3, FOXH1, HLF, SPATS1, LRTM2, DEPDC5, NCF1, ZIC5, C8orf76, B4GALT5, FAM20C, CDYL, CPNE3, CAPN10, RASGEF1B, TRIP13, PCP4, RDH16, SPTLC2, SACK1G, AKAP10, SMAD1, TNC,
YWHAH, MRGBP, LSM11, GABBR2, IGSF23, KCNJ9, CD93, SAMD5, NME6, GABRB2, SPOCK3, CYP2C9, RELL1, GJC1, SEPTIN10, USP13, DENND6A, PDZD8, MYO5A, TNFRSF11A, REEP2, NCAPD3, TMPRSS15, LHFPL6, ARHGEF2,
HEXIM1, CLPX, SDK2, C1QTNF12, TANC1, AFG1L, CYP27B1, NFE2L3, SORBS1, CDAN1, MYO5C, SAFB2, LMNTD2, SLC23A2, CENPP, SLC35E2B, SPON1, LTN1, C4orf51, MTRF1L, HR, LEF1, CHST2, MIEF2, BACE2,
PDCD1, NDUFA10, ARL14EP, DLGAP4, LY6D, MAP3K21, PTPN4, CENPC, GABRD, KCTD21, RIMS3, RAB37, GGT7, SOCS2, ENAH, RAP1GAP, TNNT1, PKDREJ, ARSA, OR52B4, NIN, RRP9, VASH2, BPIFA1, ZSCAN21,
RRAS, OC90, AVPI1, SIRT7, PTPN11, CACNG5, CITED2, FZD5, SLC24A3, GCDH, F2RL2, SERPINE1, MRPL49, CDKL5, DHX33, MARCHF11, RIMOC1, PPARD, IRAK1BP1, SPTBN1, SOCS6, SNX29, BLZF1, RSRC1, TTF2,
RNF6, CNKSR3, TRIM39, SAYSD1, SCAI, SULT6B1, AOC3, ANKRD34C, OSBPL5, FOXM1, BICDL1, PRKCH, SACK1C, SLC22A2, MIF4GD, CADM4, POLR1E, YTHDC2, TTC5, INSC, C1orf174, RNF220, NHERF1, FEN1, LHFPL2,
ATG4B, WFIKKN1, CAVIN4, RGS8, VAC14, ADAMDEC1, GRIK1, ANAPC7, SLC24A2, ERO1B, TPGS1, GRK3, RAP1GDS1, RNASEH2C, KRT15, ITGA7, ATXN7L2, TFEB, ENAM, ORC4, GALNT17, RAB3C, SPTAN1, MMP10, DCLK2,
ESYT2, ASF1A, CTNNBIP1, L1CAM, LSS, CTIF, EPHA1, TPPP2, DDX20, TSG101, PEAK1, CACNA1B, ADRB1, NRL, HRH3, BMAL1, PCCB, TAF2, MRGPRD, CORO2A, DUOX1, RHOB, FAM162B, RGS7, FRYL,
DNAJC13, MEX3C, NUP85, C11orf52, SLC6A7, AGGF1, TMEM102, LOC152586, DDAH1, PKD1L1, STOX2, RABEPK, AKR1E2, DYNC2I1, NRIP3, LRRC7, WNK2, GPR153, ALK, EXTL3, UGT2A1, WNT5B, KLRG2, MAN2C1, ARID5B,
PEX2, PACSIN3, GARRE1, SCG5, OCIAD2, ELMOD3, ADAMTS19, C1QTNF6, FRAS1, MRPS9, BCCIP, CLDN17, FBXO4, MRGPRG, OR51D1, TPX2, UFL1, MAU2, RIMS2, FAM228B, CLCF1, UBR7, RTTN, CNIH3, SPAM1,
MRPL41, SHMT2, EPHA8, MTR, C2CD4A, PHKA2, CACNB2, ZNF423, ARHGAP44, CTNNB1, OPN3, ADAM11, PRDX4, IL9R, CWH43, PIAS2, MPHOSPH9, ARHGAP9, ACKR3, HTT, PNMA5, INPP5A, KCNA4, CACNG4, SLC4A9,
PSD4, SHISA9, LOXL3, GALR2, CAPN13, LDLRAD3, FN3K, UGT2A3, OR1I1, VANGL1, IGF1R, NCBP3, RBM6, RBM48, RAD23A, RGP1, LTB4R, PAQR3, NLRP2, TBCK, AMTN, CPXM2, NOL9, LPAR3, TIPARP,
UNKL, SH2D6, KPNA6, ARL3, PKD2, ROBO1, PLEKHG4, PPARGC1A, IYD, ZNF266, MTMR7, CD8B, RANBP17, SP2, C11orf87, ABCC5, ACER3, RBFOX1, C1QL4, ENTREP1, THY1, CD47, OSBPL3, RPGR, SFTPD,
METTL5, ARL5B, HOXB4, RBBP9, PRKD2, LTA4H, PRSS57, OR10J5, TSPAN33, MAP3K5, ATP10A, NDUFS4, LLGL1, HDAC5, PHAF1, FNDC4, DIPK1C, PRPF38A, LRTM1, LSM6, ARHGAP21, RGS7BP, DDX41, CBX1, SPSB3,
ADNP2, SLITRK6, POU4F3, DCAKD, SLC44A5, FSCN1, AGBL1, BLTP3B, ACAD11, SUPV3L1, ABCA13, CCND2, DUSP19, TSKS, SETD7, CIT, STX5, MAP3K9, MCU, HSPH1, PLGRKT, PER1, RNF7, JAG1, TESMIN,
ZNF182, TMEM181, IL5, PAX1, FEZ2, AGPAT5, MEOX2, RBMS3, FAM161B, SH3BP4, DESI2, UCN, SFMBT1, UNC45B, GALK2, PRKD1, BHLHE23, ZNF704, STYXL2, BTBD2, HEXA, ADAMTS13, TCF7L1, CAMK2D, GHDC,
RNF145, LENG1, ZNF217, SYDE1, TRPS1, P2RY1, CES3, ERC1, TRMT10C, SERBP1, MSL1, WWC1, WDR37, BUD23, PHTF2, NGRN, POR, RTL1, APOLD1, MBD4, TCEAL7, RHBDL2, GPR151, PPARA, CHDH,
INHBA, HPX, TMEM163, SLC17A6, USP15, MTERF1, HES3, ARID5A, CENPU, CHFR, DNAJC6, NECAB3, MYRFL, TBK1, KCNJ12, SIX6, ALX4, TTLL7, DUSP22, HSPA12B, KLK12, BCL7C, BUB1B, GDPD4, PCDHGC3,
FGD3, PIGB, OPN4, GZMK, VIRMA, SLC25A21, IRS2, SERGEF, NUDT1, BCL2L14, NDOR1, FHDC1, ARAP3, SCAND1, NEUROG1, CEND1, PCDHB12, F2R, PKP2, CLCA2, GPAT2, RCCD1, FAR2, ERBIN, CBX4,
TRADD, ZNF524, SPATA3, PCDHA1, EMSY, PCDHGA11, MARS1, CTHRC1, TSSK1B, TBC1D22A, SLFNL1, OR51I1, CARF, INA, PARP1, HOOK1, FSAF1, PRODH2, NDUFS3, ACSF3, CLDND2, CFAP221, LHPP, CERS4, CIMAP2,
DSCC1, PHACTR4, RAI1, CPLX1, ASAP2, CD44, PMS1, PPP2R2D, OXR1, SNX7, WDR91, TLN2, ATP11C, FLNB, CYRIA, GALNT9, RBMX, DDHD1, UBE3D, PHAX, KITLG, FES, MAK, MSH5, CCDC28B,
TXK, TMED1, STAG2, MLF2, RRAD, RRM2, ZBTB43, MFAP5, SURF6, KCTD11, C2CD2, WDR4, ATF4, TUBD1, KCTD15, BPIFB6, KIF1A, NEK1, HDAC9, BRIX1, LRRC59, NMNAT2, ZNF827, NELL1, TMEM164,
HMMR, C9orf152, DAGLA, REV1, CD247, PTPMT1, USP48, CSNK2A2, KLHDC9, SGF29, PLEC, KCTD2, FAM227B, UNC80, NOG, IFNB1, KRT75, UNC5C, LMCD1, NPM2, ALDH1A2, FGF12, SARS2, EPS15, DOCK11,
CDK5R1, MEIOB, PEPD, ZNRF4, INPP4B, CRMP1, SOX21, SUB1, SEMA4B, RNF141, TRIM54, TKTL1, CMTM2, COL6A6, CHMP6, PAQR8, PHACTR2, SLC10A2, RASSF10, CRYBG1, FPR2, PFN3, EIF4E2, UTP11, HDX,
C14orf93, FZR1, USP28, FADS6, SRRM4, CPSF3, ATOSB, CST8, DKK2, PALLD, RBM3, TFF1, LTB, TARDBP, DNAJB8, SPOCK1, NME8, FBXO9, TEKT5, DNAAF19, ZSCAN5B, AGRN, ZFAT, OR56A3, PCP2,
AP4B1, OR4C3, ETS1, SMARCD2, MARCO, POU5F1, SPACA7, CYP2R1, BNIPL, NECAB1, SNX31, CTPS2, TMEM150B

Low expression (552):
TERB1, GUCY2C, PID1, CBLC, ZNF474, LIFR, ADRA2C, COL7A1, PIK3C2A, PDIA3, TAP2, C12orf60, SURF4, FGD6, EPHX1, EPB41L1, AOX1, ATF3, AMPD1, SRGAP3, DGKB, AKR1B1, DNASE2, TADA2A, PAFAH2,
CRIPTO, NDST3, ADH1C, ANTXR1, A4GALT, HSPA14, TEX22, VANGL2, CROCC, CNR1, SCG3, ERP29, ARHGAP30, TMEM109, C12orf71, STOM, STX1B, SLC35D1, RNPS1, SPEF2, FANCG, TFAP2B, CLU, DDAH2, PARM1,
KCNIP1, NYNRIN, DKKL1, SLC15A3, ANTXRL, COL6A1, BMP2K, GAD2, ATP6V0A4, PEX11B, BOC, GREM2, GSTA3, SLC7A1, IGFBP6, TMPRSS5, ACRV1, STXBP5L, TP53I13, PPEF2, ZNF623, TMEM69, PKIG, SLC35F6, ALKBH1,
ZDHHC13, CCNB2, RPN1, ISY1-RAB43, CEP192, RACK1, CNRIP1, PPIL1, GRXCR2, LRRC66, TMEM255B, ADGRA3, MOV10L1, HPCAL1, RPS19, CTDSPL, CUL7, CYB5R1, GPR87, TFRC, ACTR3, CLPB, LMAN2L, GORASP1, CYP24A1,
RFC1, HYLS1, EML5, PDIA4, EID2B, NEURL1, PIERCE2, ERAP1, LAIR1, ACE, STAC2, CCRL2, NNMT, REX1BD, DAPL1, FGF6, TSN, CLDN6, PIGV, ONECUT2, CCT6B, CWC15, MMP11, SSBP2, ZG16,
GMDS, MASP2, GPR85, LCTL, NAF1, SNX5, SLC25A36, PSMB6, AFDN, SIM1, LAMTOR1, FBN1, EDDM3B, CADM1, ZMIZ1, SLC47A1, SUOX, ALDH4A1, VAT1L, SLC26A6, SYNE2, SBDS, PTK7, STX19, BCR,
GAD1, USB1, PGRMC2, HEMGN, NTN1, ETAA1, TMEM9B, PSMD12, CHRNA5, DNAH9, GALNT7, URGCP, SLAMF9, PCDHA2, CSK, SLITRK4, TNIP3, UGT3A1, MRGPRX3, NEU2, RAPGEF4, TAX1BP1, THUMPD2, NAGK, SSBP3,
PFKFB3, MYORG, NUPR2, SLC24A4, CRH, METTL3, FADS1, RGS10, PRSS22, PRMT9, DHH, TRIM2, TRIR, VPS26B, IDS, DENND3, COA4, HCN1, AASDHPPT, DDX6, DNER, GAB2, SMG5, ST8SIA4, HSPB6,
TMEM53, C1GALT1, NPFF, FBN2, SDHA, PPP1R9A, SLC32A1, ELOVL2, GNPDA2, PRSS38, DGKD, AURKAIP1, RYR2, ANKRD35, DTNBP1, RADIL, MKRN1, CHRNA7, HNRNPA2B1, CHCHD1, PRPS2, HSPB2, MTARC2, PKD1L2, KIF23,
FAM90A1, FHAD1, SFRP1, TSPYL5, PRKACB, PRKX, UTRN, NUAK1, SLC44A4, MAP2K1, ZDHHC2, CMTM7, CYGB, MAP4K1, DNAJB12, SYN2, SLC51A, ATP5IF1, INTS8, TRIQK, ODAD3, MEIS2, FBLN5, NEK7, SLC30A3,
TMEM190, IFIT1, PILRB, USO1, ORMDL3, ESYT3, ACSM4, GNMT, NIBAN1, GALNT1, MAPK15, FOSL2, HPS4, LIG4, RPS12, ASTE1, IL1RAPL2, IQCB1, TMEM207, KLHDC8B, ZNF654, WASHC1, COL9A2, CLIP4, ARHGAP26,
GTF2A2, TTLL3, RBBP8, GABRA2, SLC9A6, TTR, CCKBR, DDIT4L, USP16, BMPR2, ACTG1, ILKAP, ZNF559-ZNF177, VKORC1, CCDC154, OIP5, PTPDC1, COL6A2, SH3RF3, GATA4, GFRA2, GRXCR1, FXYD1, ATP13A3, GLG1,
SOCS5, RAB3B, ANXA4, PBXIP1, BOLL, CHMP2A, ASPHD2, RPL37A, HSD17B14, CHPT1, ALDH16A1, FHL2, ATL2, GOLGA7B, JPT2, AGPS, IDO1, GCA, ATP8A1, NUP93, GPR45, MAP9, MEST, C1orf115, PIGK,
LOC100129361, ANTXR2, SLC22A25, ZSWIM3, RPE65, FTH1, SLC5A11, MLC1, STK32A, ITFG1, MDC1, PGAM1, TOMM70, EEF1A1, GMFB, SYCE1, NFIL3, LGALS3BP, GNS, COIL, GGA2, LAMP5, RPS2, RPS10, APOC2,
SSH2, PIGF, PSD, RAB3D, MAN1A1, ISLR, UFSP1, HOXA6, GNG11, QPCT, DMP1, XPR1, PRDM9, YIF1A, ETFB, OR5I1, C12orf43, GNG13, AEBP1, ACCS, FCRLA, OR5J2, FOSL1, LRRC58, COG5,
AIF1L, PRSS58, PFN2, FAM209B, CLDND1, ITGAD, ZFC3H1, NIPBL, UBASH3B, CASP8, PGC, GARIN2, TMEM219, DNTTIP2, SALL3, ABI2, HOXB1, LMBR1L, DOK1, STX12, TESC, MYOM2, PIM2, ITPRIP, PRPF38B,
SLC9A3, SDF2L1, CYB5B, PELI1, PHC2, RAB26, STARD3NL, FBXO10, SDCBP, AP3S2, HMOX1, NKPD1, RNF4, HTR3A, IL2RB, DRC1, NDUFAF2, GNPTAB, DIP2C, PLCB1, LAYN, SMYD3, RHOC, DHRS7, PSMD14,
DECR1, DCX, DKK3, YBX2, HEATR6, PDK4, PDIK1L, SLC26A8, BMP5, LRPAP1, LOC100132146, PDGFD, AWAT1, PTPRR, MCOLN1, GALNT2, EN2, NETO1, BCAS2, VNN1, ADAMTSL5, RPAP1, RHOF, LNX2, ZC3H12C,
TMEM237, FXYD6, EPPIN, SPNS2, ANKAR, TAAR6, FAM76B, MBD2, TBX10, RRAGB, PNRC2, CIDEB, IRGM, MAML3, FAM171A1, PLBD2, GBP2, PAK6, KCTD8, SLC16A3, RPS7, FEM1B, MYO7A, BTRC, ELAVL1,
TAS2R7, NGEF, DPP3, PSME1, SGPP1, MCEMP1, HLTF, MMP8, CDKL4, WDR12, LEPR, CENPH, MSMO1, KANK2, SLC31A2, SLC25A14, ZNF208, LSMEM1, SF3A1, ARHGAP33, KDM5C, CCSER1, EPB42, KIFC1, ABHD5,
LIPG, TRPC5, KBTBD12, PHF6, ZNF518A, TNPO1, MEFV, NTN3, EMP2, CTSS, ACTL6B, FAM184A, SLC38A9, TOMM20, TM4SF4, RHBDL3, THTPA, FNDC11, GPR171, PHPT1, SLC33A1, STRA13, RNF41, PTPN20, SLC35F1,
ROCK1, SCRG1, RNF167, NAA60, CPA1, PTPRK, G6PC1, TSSK2, C1orf21, TOP3B, ECEL1, CASKIN1, CMIP, SERPING1, FREM1, CHMP3, DLG2, DLG1, SPOPL, NDUFA8, ADGRF3, DECR2, CHST15, LSM2, ANKEF1,
UBE2T, TBC1D1
